Compound: GARCINOLIC ACID
Species: Homo sapiens
Database: DGIdb

Targets (4):
- KAT2A (lysine acetyltransferase 2A): DTC
- VDR (vitamin D receptor): DTC
- USP1 (ubiquitin specific peptidase 1): DTC
- HSD17B10 (hydroxysteroid 17-beta dehydrogenase 10): DTC
